Organism: Homo sapiens
Source: ChEA3 tissue library, ovary
Content: genes co-expressed with the factor in samples of this tissue

Co-expressed genes (300):
RP11-454P7.1, RP11-241F15.1, BSPH1, AC005488.11, ANAPC1, BORA, OR8H2, OR7E1P, RESP18, CYP2A13, OR7A10, FKBP6, BRCA2, CEP170P1, CEP170, KRT35, CENPE, CPAP, OR8U3, WDHD1, PANX3, PROSER1, OR7E37P, RP11-170L3.6, RP11-578C11.2,
OR8G3, AP000648.3, KRTAP9-4, CCDC18, POM121L2, RNF17, KRTAP15-1, TRAJ22, ZNF859P, OR10D4P, DEFB127, AC018892.8, SPATA19, TRDJ2, UMOD, OR4P1P, OR4A13P, ANKRD18B, HNRNPA3P5, NXF4, BMS1, OR4C48P, RANBP2, NPIPB1P, MND1,
CNTD1, CT476828.11, CT476828.22, RGPD6, OR2L3, ANKRD20A2P, INTS4P1, TRIM49B, TRBV25OR9-2, RP11-585F1.6, AC108938.3, WASHC2A, ZNG1E, MTCYBP3, KRT39, SLC5A4, OR10G9, OR6M2P, KRTAP29-1, IGHV3-36, RP11-707M1.9, CKAP2, OR51F1, OR4D1, TRIM49,
TAS1R2, OR5AR1, IFNA17, OR4D2, MTBP, RUMY3, NUTM2HP, AC009237.10, KIR2DL2, OR4C11, GLYATL1P4, RP11-56P9.4, OR7E145P, GJA10, KIR2DL3, OR10V1, OR5B12, DIAPH3, NUTM1, DEFB107A, OR9G3P, OR4C4P, BP-21264C1.1, CH17-132F21.4, PNLIPRP2,
BMS1P12, OR10G2, DEFB108E, DEFT1P, RP4-576H24.2, OR6C65, FAM74A3, OR5M13P, ANKRD18A, AP000445.2, PDS5B, RP11-812E19.5, AC092651.1, KIF18A, TBC1D3F, OR5M8, ZNF519P3, KRT3, NF1P7, OR5D14, FRG2EP, OR14I1, SMR3B, C5orf47, CCDC15,
LIM2, OR1F1, OR5M11, GOLGA8UP, SATB2, OR2L6P, OR1F2P, OR1A1, OR5D2P, TRAJ56, RP11-313I2.7, CTD-2313N18.8, BMS1P9, KIR2DP1, HSF5, ZNG1B, OR51J1, GRXCR2, NWD2, PRAMEF20, ZNF705EP, NLRP9, MAP7D3, FAM228A, IFNA21,
OR5M10, MS4A18, GHRHR, PLCB4, ASPM, FSIP1, NCAN, C1orf105, PSG7, PLAAT1, OR6N2, OR2AJ1, KRTAP9-2, PGLYRP3, OR1D4, RP11-632K20.2, NF1P9, OR5T3, CH17-262O2.2, RPL23AP53, NXF5, CLSPN, ZNF280C, OR2T32P, OR51M1,
ANLN, KIF20B, CCDC190, AQP7P5, OR2J2, ZNF285CP, ITGB1BP2, ODF4, TMEM244, TRAV12-1, SMG1P2, GK2, IL1RAPL1, CFTRP3, OCM, RP11-252P18.1, OR56B4, ST13P12, HNRNPA3P13, RP11-439M15.1, KRT28, CTAGE1, RB1, CENPF, DEFB117,
VPS13A, LCE6A, OR8B4, CIP2A, SLC10A5, KRTAP9-3, RP11-79C23.1, OR5D18, BTG4, OR6X1, ASB15, KRTAP19-3, CTB-134H23.2, AC004980.8, RP11-51L5.4, PRAMEF30P, CHEK2P2, VWA8P1, RP11-114H24.2, OR8K3, OR10G1P, OR6Y1, HSPD1P1, RNGTT, HNRNPCL3,
ZNF840P, DEFT1P2, OR6Q1, C8orf88, OR10G3, IL17F, C5orf52, DPY19L2P1, GPX5, GTF2H2B, KIR2DS2, CATSPERE, GOLGA8EP, SPATA31A3, RP11-751L19.1, RP11-216M21.8, CTB-56J15.1, PAPOLB, SLC25A24P1, OR6B1, TRIM43B, PRAMEF22, OR8H3, RADX, GLYATL1B,
OR2L2, GGH, PRAMEF15, OR10AG1, KRTAP6-2, MEPE, EFCAB5, LRRC53, TPP2, MPL, PPFIA2, RP11-163O19.16, OR5B17, ZNF705CP, OR2L5, MYH13, TRAV41, ANKRD36, TRIM49C, FSHB, KIF2A, SLC22A24, OR51C1, OR13G1, RGS7BP,
OR6K2, KRTAP21-1, DEFB116, RP11-738O11.12, TRIM51CP, SPINT5P, GOLGA6D, CT47A6, HSPD1P3, TRIM51BP, SMCP, AHCTF1, OR10D3, RP11-213G2.3, CNTRL, MEP1B, RP11-56P9.11, KRT1, GAGE12E, OR7E36P, CEP152, AC016577.1, KIR2DL4, OR5B2, SPO11

Transcription factor: ZNF804A (zinc finger protein 804A)
